microRNA set: NONHSAG002334
Species: Homo sapiens
Database: miEAA, NPInter mature

microRNAs (2):
hsa-miR-384, hsa-miR-374b-3p
